KEGG_MEDICUS_REFERENCE_TRANSFER_OF_COBALAMIN_TO_THE_PORTAL_BLOOD
Homo sapiens, MSigDB 2026.2.Hs, KEGG MEDICUS pathways

Pathway Definition from KEGG: R-Cbl(lysosome) -- LMBRD1+ABCD4 -> R-Cbl(cyto) -- ABCC1 -> R-Cbl(ECM)+TCN2 -- CD320. Transfer of cobalamin to the portal blood. Pathway ID: N01807. Pathway type: Reference. Pathway class: nt06538 Cobalamin transport and metabolism.

Exact source: N01807

Members (5):
CD320 TCN2 ABCC1 ABCD4 LMBRD1
